GO term: heterochromatin
Species: Saccharomyces cerevisiae S288C
Database: Gene Ontology annotations
Description: A compact and highly condensed form of chromatin that is refractory to transcription.
Identifier: GO:0000792
Synonyms: transcriptionally inactive chromatin; transcriptionally silent chromatin
Parent terms: is a chromatin
Child terms with annotated genes: mating-type region heterochromatin (3); rDNA heterochromatin (11)
Aspect: cellular component
Evidence codes: IBA biological aspect of ancestor; IDA direct assay

Genes annotated directly (4):
- CMR1 (Cmr1p): is active in, IBA
- ORC2 (origin recognition complex subunit 2): is active in, IBA
- SIR2 (NAD-dependent histone deacetylase SIR2): located in, IDA PMID:20176978
- SIR3 (chromatin-silencing protein SIR3): located in, IDA PMID:20176978

Further genes annotated to more specific terms (13):
FOB1, FUN30, HMO1, HST4, NAN1, NSI1, SPT4, SPT5, UTP10, UTP15, UTP5, UTP8, UTP9
